Relations of Homo sapiens LAMA2 in MSigDB transcription factor motif sets, through Pathway Commons

LAMA2 has its expression controlled by MEF2A; STAT5A; STAT5B.